# FOXR2 (forkhead box R2)

Organism: Homo sapiens
Source: TransmiR v3, ChIP-seq

Level 2: binding at a promoter supported by high-throughput data (2):
- hsa-mir-4461
- hsa-mir-4485
